Gilles de la Tourette syndrome
Homo sapiens, Enrichr library Jensen DISEASES

Set type: genes associated with a disease
Resource: http://diseases.jensenlab.org/

Genes (48):
AADAC, ACP1, ADD2, ADRA2A, ADRA2C, AKAP17A, BTBD9, CBLN2, CNTNAP2, COMT, CSNK1G2, DLGAP3, DNAJC13, DRD2, DRD3, DRD4, DRD5, DYNC2I1, GNG7, GPR63, HDC, HSA-MIR-24-1-5P, HTR2A, IMMP2L, KCNJ5-AS1,
KCTD3, KLHL32, LYPD6, MRPL3, NRXN1, OFCC1, PABPC5, PEG13, POLR3A, PVALB, RTN4, SLC18A2, SLC6A2, SLC6A3, SLC6A4, SLITRK1, SLITRK2, SLITRK4, SLITRK5, STX18, SUSD1, TDO2, USP3
